Relations of Homo sapiens FRMD5 in curated interaction databases, through Pathway Commons

FRMD5 interacts with ACTL6B (BioGRID) [PMID 33961781]; ASB14 (BioGRID) [PMID 33961781]; BAG5 (IntAct/BioGRID) [PMID 24366813]; BTNL2 (BioGRID) [PMID 33961781]; BTNL9 (BioGRID) [PMID 33961781]; C3orf52 (BioGRID) [PMID 33961781]; CACYBP (IntAct/BioGRID) [PMID 24366813]; CCDC107 (BioGRID) [PMID 33961781]; CD6 (BioGRID) [PMID 33961781]; CDH1 (IntAct) [PMID 22846708]; CIAO2A (BioGRID) [PMID 33961781]; CIB2 (BioGRID) [PMID 33961781]; CIT (BioGRID) [PMID 33961781]; CLEC2D (IntAct/BioGRID) [PMID 28514442, 33961781]; CLEC4A (BioGRID) [PMID 33961781]; CLEC4E (BioGRID) [PMID 33961781]; COLEC12 (BioGRID) [PMID 33961781]; CTNNB1 (IntAct) [PMID 22846708]; CTNND1 (IntAct) [PMID 22846708]; CYP26B1 (BioGRID) [PMID 33961781]; DNAH12 (BioGRID) [PMID 33961781]; DNAJA1 (IntAct/BioGRID) [PMID 24366813]; ECEL1 (BioGRID) [PMID 33961781]; ENPEP (IntAct/BioGRID) [PMID 28514442, 33961781]; EVA1B (BioGRID) [PMID 33961781].
FRMD5 interacts with FAM234B (IntAct/BioGRID) [PMID 24366813, 28514442, 33961781]; FTL (BioGRID) [PMID 33961781]; GRAMD1B (BioGRID) [PMID 33961781]; HNRNPH1 (BioGRID) [PMID 26760575]; HSPB8 (BioGRID) [PMID 33961781]; IL17RA (BioGRID) [PMID 33961781]; IRAG1 (BioGRID) [PMID 33961781]; ITGB5 (IntAct) [PMID 25448675]; JUP (IntAct) [PMID 22846708]; KCNE3 (BioGRID) [PMID 33961781]; KLRG2 (BioGRID) [PMID 33961781]; LDLRAD1 (BioGRID) [PMID 33961781]; LPAR2 (BioGRID) [PMID 33961781]; MPPE1 (BioGRID) [PMID 33961781]; NELFCD (IntAct/HPRD) [PMID 16169070]; NRCAM (IntAct/BioGRID) [PMID 24366813, 33961781]; OPALIN (BioGRID) [PMID 33961781]; PCDHA12 (IntAct/BioGRID) [PMID 28514442, 33961781]; PCDHA8 (BioGRID) [PMID 33961781]; PCDHAC2 (IntAct/BioGRID) [PMID 28514442, 33961781]; PCDHB3 (BioGRID) [PMID 33961781]; PIGH (BioGRID) [PMID 33961781]; PRKAR1A (IntAct/BioGRID) [PMID 24366813]; PTGES3 (IntAct/BioGRID) [PMID 24366813, 33961781]; PTPRN (BioGRID) [PMID 33961781].
FRMD5 interacts with RCN2 (IntAct/BioGRID) [PMID 24366813]; ROCK1 (IntAct) [PMID 25448675]; RPS17 (IntAct/BioGRID) [PMID 24366813]; S1PR1 (BioGRID) [PMID 33961781]; S1PR4 (BioGRID) [PMID 33961781]; SGCB (BioGRID) [PMID 33961781]; SMIM5 (BioGRID) [PMID 33961781]; SPINT2 (IntAct/BioGRID) [PMID 26186194, 28514442, 33961781]; SRC (BioGRID) [PMID 33961781]; STX12 (IntAct/BioGRID) [PMID 26186194, 28514442, 33961781]; TGFA (BioGRID) [PMID 33961781]; TGOLN2 (BioGRID) [PMID 35696571]; TMEM9B (BioGRID) [PMID 33961781]; TRIM67 (BioGRID) [PMID 36215168]; TUBA1C (IntAct/BioGRID) [PMID 24366813]; VSIG4 (BioGRID) [PMID 33961781]; YWHAB (IntAct/BioGRID) [PMID 24366813]; YWHAG (IntAct/BioGRID) [PMID 24366813]; YWHAH (IntAct/BioGRID) [PMID 24366813]; YWHAQ (IntAct/BioGRID) [PMID 24366813]; ZNRD2 (BioGRID) [PMID 33961781].